# SB-242719

Organism: Homo sapiens
Source: DSigDB
Evidence: kinase inhibitor profiling, GSK panel

Targets (1):
- MAPK14 (mitogen-activated protein kinase 14): 12.57% of control activity at 0.1uM; 8.49% of control activity at 1uM
